sulfate transmembrane transporter activity
Saccharomyces cerevisiae S288C, Gene Ontology annotations

Enables the transfer of sulfate ions, SO4(2-), from one side of a membrane to the other.

Identifier: GO:0015116
Synonyms: sulphate transporter activity
Parent terms: is a sulfur compound transmembrane transporter activity
Child terms with annotated genes: secondary active sulfate transmembrane transporter activity (3)
Aspect: molecular function
Evidence codes: IBA biological aspect of ancestor; IDA direct assay; IMP mutant phenotype

Genes annotated directly (6):
- DIC1 (Dic1p): enables, IBA
- OAC1 (Oac1p): enables, IDA PMID:10428783
- SOA1 (Soa1p): enables, IMP PMID:28165463
- SUL1 (sulfate permease): enables, IMP PMID:7616962; IBA
- SUL2 (sulfate permease): enables, IMP PMID:9055073; IBA
- YPR003C (uncharacterized protein): enables, IBA
